Organism: Homo sapiens
Source: Harmonizome dataset Guide to Pharmacology Chemical Ligands of Receptors
Set type: ligand (chemical)
Association: receptor-ligand (chemical) associations by expert curation
Measurement: association by literature curation

Genes (1):
- CFTR (CF transmembrane conductance regulator)

Set: felodipine
The mixed (methyl, ethyl) diester of 4-(2,3-dichlorophenyl)-2,6-dimethyl-1,4-dihydropyridine-3,5-dicarboxylic acid. A calcium-channel blocker, it lowers blood pressure by reducing peripheral vascular resistance through a highly selective action on smooth muscle in arteriolar resistance vessels. It is used in the management of hypertension and angina pectoris. (Chemical Entities of Biological Interest Ontology, CHEBI_585948)
Link: http://www.guidetopharmacology.org/GRAC/LigandDisplayForward?ligandId=4190
